# ZNF410 (zinc finger protein 410)

Organism: Homo sapiens
Source: ChEA3 tissue library, endocrine glands
Content: genes co-expressed with the factor in samples of this tissue

Co-expressed genes (300):
SEPTIN7P6, TXNL4B, SMURF1, OR7E38P, EAF1, DONSON, CDK2, HAUS2, ZNF442, RBM24, RRN3, LCORL, MAGEA12, SOCS4, SDCBP, CTDSPL2, CSAG1, ADAM21, ZBTB11, MAGEC2, ZNF887P, GPNMB, RBL1, PNP, RP11-507K12.1,
PAGE2, CFHR3, MOB1A, FGF14, RELT, NUP58, SPTLC1P1, TET1P1, MCM7, RAB8B, SRPK2, C21orf91, TYW1B, C5orf34, RP11-330M2.4, RP11-1070B7.2, CTD-2116N17.1, CTD-2561J22.2, SHOX2, MAGEA1, SLC6A8, BEND3P1, ZNF441, AMD1, RP4-814D15.1,
SUCLA2P2, YWHAG, PPM1AP1, THAP12P3, LAMP2, AC073091.2, AC002429.5, NCR3LG1, GPR3, YES1, ZNF367, AC004980.10, RSU1P3, TBX15, RP11-272L13.4, EPHA5, ZNF844, ZNF136, RP11-30H9.1, EZH2, PCBP2P1, RP11-959I15.1, MAGEA2, MTND4P32, TMEM38B,
ARL5B, MAGEA2B, TRIM9, VCX3A, HDGFL1, HMGB1P14, STRIP2, ZNF625-ZNF20, C4orf46, ZNF700, ODC1, TAF9, OBI1, HRK, DYRK3, ZNF433, RAB28P5, RPL21P121, CEP152, RRAGD, PTGS2, HDX, RALGAPA1P1, CCDC18, WDR49,
ATAD2, TMEM38A, WNT16, ULK4P3, DTL, KRT18P54, ZNF680P1, RCOR1, FERMT2, ELL, TFRC, RLF, SAR1A, MTPN, FANCB, ZNF443, PHF24, FAM53C, RP11-753G20.2, LRIF1, RPL7AP65, PAGE5, HELLS, ZNF146, CD70,
RASAL2, MYH13, HASPIN, MTND5P26, KLF10, MFAP3, IFRD1, ZNF852, GRPEL2, OTOGL, MKLN1, FBXO33, NEU1, E2F1, RNGTT, FAM111B, PPP1R3C, C3orf38, HACD2, MAGEA9B, ZNF35, MAGEA3, SPDYE6, PPP2R2A, CDC25A,
SENP1, GNG12, ZNF627, SCML1, PPP1R15A, CDKN2AIP, COX7BP1, HSPA14, LIN54, LBP, NBPF26, RP3-406C18.2, GJA9, PAXBP1, MUSK, SLC25A17, ZNF473, ZSCAN20, BAZ1A, NUP153, POLR3D, EYA4, FUBP1, IMPA1, MASTL,
OR2L1P, ERVK3-1, BAG4, RP3-407E4.4, ZFYVE1, KHDRBS3, ADAM20P1, ZNF878, SLC19A2, KPNA6, ISL2, CTBP2P8, PVR, HIF1A, SGPP1, MCM10, ARRDC4, GCNT1P2, MNAT1, VMA21, TLCD3A, AC009541.1, WRN, HNRNPCP7, BDNF,
HES4, KPNA4, CSAG4, EGFL6, GLA, RHEB, NUFIP2, CTD-2540L5.9, PCSK1, ULBP3, PSMD8, ADAM20, TWSG1, ZNF44, PAQR3, VGF, CEND1, PPP3CC, MTATP6P19, CHD1, BUD31, KLHL15, AC004980.7, ZNF57, VDAC1P12,
PPP1R12A, YTHDF2, RBM15, RP11-1012A1.7, FRAT2, USP36, CNTRL, HBP1, RP11-235P11.1, RP11-309L24.4, CENPQ, SERPINB2, CTD-2269E23.2, EXOSC10, RP11-1070B7.3, DSCR4, RAD17P2, BAZ1B, CTD-2666L21.2, PRL, ALKBH1, ONECUT2, PHTF2, CDC42, ZNF649,
NPAT, GLULP6, CTC-429C10.7, RP11-39C10.1, RP11-74C1.2, ZNF282, MBLAC1, KRASP1, ARIH1, RPL23AP30, HEPACAM2, WDR76, WDR47, M6PR, PLD6, RP11-18B3.2, ZNF625, USP37, CXADR, RHOQP1, GNAT3, PLEKHF2, DUTP2, TICRR, ZNF385B,
ZNF14, STK4, ZNF622, CTD-2410N18.5, XRCC3, TUFT1, VCX3B, RP13-228J13.6, PRKAG2, AL022344.2, CLDND1, AC002075.3, GEM, RP11-225N10.3, NAMPTP1, RP11-272L13.2, DDX20, TRPC4, KYAT1, CYCS, MMP16, COX6A1P2, PAICSP1, H2AC15, C2orf66
